Organism: Saccharomyces cerevisiae S288C
Source: Gene Ontology annotations
Aspect: cellular component
Evidence codes: IBA biological aspect of ancestor; IDA direct assay; IEA electronic annotation

Genes annotated directly (4):
- KIP3 (tubulin-dependent ATPase KIP3): located in, IDA PMID:23001566; IEA
- STU2 (Stu2p): colocalizes with, IBA
- BIK1 (Bik1p): located in, IDA PMID:20392838
- BIM1 (microtubule-binding protein BIM1): is active in, IBA | located in, IDA PMID:20392838; IEA

Further genes annotated to more specific terms (1):
KIP2

GO term: microtubule plus-end
The growing (plus) end of a microtubule. In vitro, microtubules polymerize more quickly at the plus end than at the minus end. In vivo, microtubule growth occurs only at the plus end, and the plus end switches between periods of growth and shortening, a behavior known as dynamic instability.
Identifier: GO:0035371
Synonyms: growing microtubule plus end; microtubule plus end
Parent terms: is a microtubule end
Child terms with annotated genes: cytoplasmic microtubule plus-end (1)
